SOSS complex (GO:0070876)
Mus musculus, miEAA, GO Annotations indirect mature

microRNAs (13):
mmu-miR-3110-5p, mmu-miR-425-5p, mmu-miR-1896, mmu-miR-362-5p, mmu-miR-3470b, mmu-miR-129-2-3p, mmu-miR-3085-3p, mmu-miR-129-1-3p, mmu-miR-30e-5p, mmu-miR-3064-5p, mmu-miR-290a-5p, mmu-miR-5125, mmu-miR-292a-5p
